Organism: Homo sapiens
Source: Enrichr library Rummagene transcription factors
Set type: gene sets mined from supplementary tables of open-access papers
Resource: https://rummagene.com/

Genes (13):
ABCD1 XPNPEP2 GATA1 ARHGEF6 ADGRG4 ITGB1BP2 TRPC5 CACNA1F PDHA1 FLNA ATP7A SYTL5 DKC1

Gene list: PMC7554653-mmc6.xlsx-ST5C-c Case-control Analysis Of Rare Damaging Hemizygous Variants MAF 5 10-5 In 49 Male Cases Compared To gnomAD Male Subjects MAF
Study: PMC7554653
